Disease: Decreased size of nerve terminals
Species: Homo sapiens
Database: DisGeNET, all sources
UMLS: C4025615
Class: Anatomical Abnormality

Score 0.1 to 0.3 (15):
CHRNA1, CHRNB1, CHRND, CHRNE, COL13A1, GFPT1, LAMB2, LRP4, MUSK, RAPSN, SCN4A, COLQ, AK9, DOK7, AGRN
